Relations of Homo sapiens ANKRD33B in curated interaction databases, through Pathway Commons

ANKRD33B interacts with HPCA (BioGRID) [PMID 33961781]; NCALD (BioGRID) [PMID 33961781]; NXF1 (BioGRID) [PMID 22658674]; PPP3R2 (BioGRID) [PMID 33961781]; TOP3B (BioGRID) [PMID 35748872]; TRIM25 (BioGRID) [PMID 29117863]; VIRMA (BioGRID) [PMID 29507755].